Organism: Rattus norvegicus
Source: miRDB v6.0
Method: targets predicted by MirTarget, scored from 50 to 100; a score above 80 is most likely real

Predicted targets, score 80 to 90 (22):
Rragb, Sox8, Cr2, Dazap2, Tmem186, Kcnj6, Dusp3, Wipi1, Dlx3, Kctd5, Tmie, Zfp46, Ash1l, Osbpl2, Ppp1r11, Pou3f2, Gulo, Scd, Lypd8, Map7, Srpx2, Pirt

Predicted targets, score 90 to 100 (1):
- C3h9orf50 (similar to human chromosome 9 open reading frame 50)

microRNA: rno-miR-6318
